# 12602904-Table1

Organism: Homo sapiens
Source: Harmonizome dataset GeneSigDB Published Gene Signatures
Set type: PubMedID
Association: gene-PubMedID associations by PubMedID of publication reporting gene signature
Measurement: association by data aggregation

Genes (7):
- NFKBIA (NFKB inhibitor alpha)
- CCND1 (cyclin D1)
- CRK (CRK proto-oncogene, adaptor protein)
- RAF1 (Raf-1 proto-oncogene, serine/threonine kinase)
- TNF (tumor necrosis factor)
- CD24 (CD24 molecule)
- IL1B (interleukin 1 beta)

Study: PMID:12602904
Link: http://genesigdb.org/genesigdb/signaturedetail.jsp?signatureId=12602904-Table1
